Organism: Homo sapiens
Source: CellMarker 2.0
Tissue: Prostate
Condition: Castration-resistant prostate cancer

Marker genes (3):
- NANOG (Nanog homeobox): review (PMID 35079142)
- ALDH1A1 (aldehyde dehydrogenase 1 family member A1): reported as ALDH1; review (PMID 35079142)
- CD44 (CD44 molecule (IN blood group)): review (PMID 35079142)

Cell type: Stem cell, Prostate, Castration-resistant prostate cancer
Cell Ontology: CL:0000034
Papers: Prostate luminal progenitor cells: from mouse to human, from health to disease. Nature reviews. Urology 2022 (PMID 35079142)
